Organism: Homo sapiens
Source: DrugCentral

Targets (6):
- MAOA (monoamine oxidase A): pIC50 5.75; enzyme
- SCN10A (sodium voltage-gated channel alpha subunit 10): blocker; mechanism of action; ion channel
- SCN1A (sodium voltage-gated channel alpha subunit 1): blocker; mechanism of action; pIC50 5.72; ion channel
- SCN2A (sodium voltage-gated channel alpha subunit 2): blocker; mechanism of action; pIC50 5.72; ion channel
- SCN3A (sodium voltage-gated channel alpha subunit 3): blocker; mechanism of action; pIC50 5.72; ion channel
- SIGMAR1 (sigma receptor chaperone 1): pKi 7; membrane receptor

Compound: proparacaine
